Organism: Caenorhabditis elegans
Source: Alliance of Genome Resources disease annotations
Evidence codes: IEA electronic annotation

Associated genes (31):
- scav-3 (Sensory neuron membrane protein 2): implicated via orthology, IEA based on CD36 (Hsa)
- tbx-33 (Putative T-box protein 33): marker via orthology, IEA based on TBX21 (Hsa)
- cfh-1 (Sushi domain-containing protein): implicated via orthology, IEA based on CR1 (Hsa)
- glb-34 (Globin domain-containing protein): implicated via orthology, IEA based on HBB (Hsa)
- pgp-2 (ABC-type xenobiotic transporter): implicated via orthology, IEA based on ABCB1 (Hsa)
- cbs-2 (Putative cystathionine beta-synthase cbs-2): implicated via orthology, IEA based on CBS (Hsa)
- scav-4 (SCAVenger receptor (CD36 family) related): implicated via orthology, IEA based on CD36 (Hsa)
- pgp-8 (P-GlycoProtein related): implicated via orthology, IEA based on ABCB1 (Hsa)
- pgp-7 (P-GlycoProtein related): implicated via orthology, IEA based on ABCB1 (Hsa)
- scav-2 (SCAVenger receptor (CD36 family) related): implicated via orthology, IEA based on CD36 (Hsa)
- cbs-1 (Cystathionine beta-synthase cbs-1): implicated via orthology, IEA based on CBS (Hsa)
- gspd-1 (Glucose-6-phosphate 1-dehydrogenase): implicated via orthology, IEA based on G6PD (Hsa)
- pgp-5 (P-GlycoProtein related): implicated via orthology, IEA based on ABCB1 (Hsa)
- pgp-3 (Multidrug resistance protein pgp-3): implicated via orthology, IEA based on ABCB1 (Hsa)
- pgp-4 (P-GlycoProtein related): implicated via orthology, IEA based on ABCB1 (Hsa)
- pgp-14 (P-glycoprotein 14): implicated via orthology, IEA based on ABCB1 (Hsa)
- unc-44 (AO66 ankyrin;Ankyrin-2;Trans-sialidase;UNC-44;ZU5 domain-containing protein): implicated via orthology, IEA based on Ank1 (Mmu)
- pgp-12 (P-GlycoProtein related): implicated via orthology, IEA based on ABCB1 (Hsa)
- pgp-1 (Multidrug resistance protein pgp-1): implicated via orthology, IEA based on ABCB1 (Hsa)
- abts-4 (Anion exchange protein): implicated via orthology, IEA based on SLC4A1 (Hsa)
- scav-6 (SCAVenger receptor (CD36 family) related): implicated via orthology, IEA based on CD36 (Hsa)
- scav-5 (SCAVenger receptor (CD36 family) related): implicated via orthology, IEA based on CD36 (Hsa)
- folt-1 (Folate transporter 1): implicated via orthology, IEA based on SLC19A1 (Hsa)
- pgp-9 (P-GlycoProtein related): implicated via orthology, IEA based on ABCB1 (Hsa)
- scav-1 (SCAVenger receptor (CD36 family) related): implicated via orthology, IEA based on CD36 (Hsa)
- glb-14 (Globin domain-containing protein): implicated via orthology, IEA based on HBB (Hsa)
- pyk-1 (Pyruvate kinase): implicated via orthology, IEA based on PKLR (Hsa); IEA based on Pklr (Mmu)
- vab-1 (Ephrin receptor 1): marker via orthology, IEA based on Ephb3 (Rno)
- pgp-6 (P-GlycoProtein related): implicated via orthology, IEA based on ABCB1 (Hsa)
- lev-9 (Protein lev-9): implicated via orthology, IEA based on CR1 (Hsa)
- pyk-2 (Pyruvate kinase): implicated via orthology, IEA based on Pklr (Mmu)

Further genes annotated to more specific terms (47):
gst-23, cyp-35D1, cyp-35A3, cyp-34A8, cyp-35C1, cyp-34A1, cyp-34A7, cyp-35B2, cyp-34A10, cyp-33C5, cyp-34A2, cyp-33C7, cyp-35A2, cyp-33C8, cyp-33D3, F56A4.3, cyp-33C12, cyp-36A1, cyp-33C2, cyp-35A4, F56A4.4, Y45G12C.3, cyp-35A1, cyp-33A1, cyp-35B3,
cyp-33B1, dach-1, cyp-33C4, gst-1, cyp-33C11, cyp-34A5, cyp-33E2, cyp-35A5, gst-41, cyp-34A6, cyp-33C3, acn-1, cyp-33C6, cyp-33D1, cyp-23A1, gst-10, cyp-34A9, cyp-33C1, cyp-33C9, cyp-35B1, cyp-33E1, gst-25

Disease: malaria
A parasitic protozoa infectious disease characterized as a vector-borne infectious disease caused by the presence of protozoan parasites of the genus Plasmodium in the red blood cells, transmitted from an infected to an uninfected individual by the bite of anopheline mosquitoes, and characterized by periodic attacks of chills and fever that coincide with mass destruction of blood cells and the release of toxic substances by the parasite at the end of each reproductive cycle.
Identifier: DOID:12365
Synonyms: ICAM1-RELATED CONDITION; induced malaria; MALS; marsh fever; NCR3-RELATED CONDITION; NOS2-RELATED CONDITION
Parent terms: is a parasitic infectious disease; is a parasitic protozoa infectious disease
Child terms with annotated genes: Plasmodium falciparum malaria (47); cerebral malaria (1)
